# MTERF3 (mitochondrial transcription termination factor 3)

Organism: Homo sapiens
Source: ChEA3 tissue library, retina
Content: genes co-expressed with the factor in samples of this tissue

Co-expressed genes (300):
TRMT10A, LSM6, PUS3, AC069282.6, CYP2R1, CCT6A2P, ABCA11P, MRPS31P4, MED30, MRPS31, DYNLT2, EXOSC9, RFXAP, ZFP69, TMEM81, EIF3EP1, VCPKMT, RP9, SS18L2, TBP, DYNLT2B, MBD4, WDR75, ASTE1, SHLD3,
ZNF691, TAF1A, RP4-635E18.9, RP11-80H18.3, AADAT, AC011290.5, PHOSPHO2, DHX15, COQ3, RP11-408P14.1, EXOSC8, YAE1, C10orf88, RP11-366M4.11, CCDC112, SFR1, RP11-278C7.1, GPR19, HDAC2, RP11-551L14.8, BUD13, NUDT5, ZSCAN16, RFESD, ZHX1-C8orf76,
CAVIN4, CCNJ, RP11-381E24.1, RP13-685P2.7, HNRNPA1L2, DEUP1, RP4-657E11.10, POLR2B, MSTO2P, CTAGE7P, TMEM218, ZKSCAN8P1, RP11-529F4.1, METAP1D, KLRA1P, RP11-453E17.3, CBX3, DNAAF2, SMARCAD1, ACTL6A, DUS4L, FASTKD3, TAF11, RPSAP41, HPF1,
SAAL1, PPWD1, RP4-777O23.3, RP11-62J1.3, RP3-382I10.7, SUV39H2, RFC4, PMS2P1, NUFIP1, ELOCP19, ANKRD18EP, GNPAT, OBI1, NEK3, AASDHPPT, DCLRE1A, UBE2K, DDX20, ARL6IP6, LRRC40, ZNF239, SEPHS1, RPL5, TGFBR1, AGAP5,
YEATS4, ZBTB39, HNRNPR, CDC23, PPIEL, LBR, C8orf44, DUSP12, MED7, ZSCAN12P1, CREB3L4, PPP2R3C, PTMA, ZKSCAN4, RP11-562I5.1, RP5-966M1.7, GPHRB, CCDC34, FSAF1, RP3-468K18.6, WDCP, MED4, MAGOH, CTD-2010I16.1, ERCC8,
MIX23, ADGRA3, HMGB1, ZNF354A, DSCC1, MISFA, CDH12P2, SET, FAR2P3, PJVK, RP11-599J14.2, TSN, TRIM45, ING3, MBLAC2, TCERG1, LRRCC1, CYCSP10, ZSCAN9, NCBP2, PIGF, IQCB1, TRMT61B, TRIT1, AC007386.3,
ANAPC4, RIOK1, SYNCRIP, EED, PAQR3, SRP9, E2F6, GPR135, AP1AR, MSH5-SAPCD1, BTF3L4, ZNF202, RP11-974F13.1, RP11-163E9.2, FUBP1, AC024937.6, NSUN6, TEX21P, NAP1L4, METTL18, UBE2D1, C6orf118, KDM1A, NHEJ1, RP11-488L18.4,
ANKRD49, SPATA24, NFYB, KLHL23, STX18, RP11-210N13.1, MTF2, RP4-756H11.5, CCDC152, NUP54, AC073415.2, RP11-155G14.5, EXOC1, CIBAR1, TTC4, RP11-472F14.4, OSGEPL1, MTRF1, SINHCAF, RPL31P52, NUP160, PCDHA2, CDCA7, RP11-490K7.4, MAGOHB,
PDCL3, CTD-2248H3.1, C1orf50, ZBTB26, PPAT, DPY30, MSH4, GTF3C4, CNOT9, AP3M1, CEPT1, ZDHHC11, RBM45, NT5C3A, UQCC6, NAALAD2, CDC7, DBR1, TPRKB, TMA16, GPHRA, CRIPT, GOPC, INTS12, PRIM1,
XRCC5, TAS2R14, SASS6, NDUFAF7, TIPRL, POLE2, RPS24, ACYP1, CSTF3, ILF2, RPIA, PBRM1, PLK4, PRPS1P2, ZBED8L, CD27, EXTL2, C1orf174, SRSF3, MASP2, ITGB3BP, CYP2C8, SFXN1, MRM2, HSF2,
CPAP, MEAF6, POLR2D, PURG, UBTD2, AGER, PRPF40A, SRSF7, DDX59, FDXACB1, AGAP6, ZRANB2, NTAQ1, AC087350.1, TSTD2, RP11-777F6.3, PDSS1, SLC39A10, PPID, RPS4XP16, GBA1LP, ARHGAP19-SLIT1, ZNF670, THUMPD2, LDHAL6FP,
SNRPFP2, NBPF8, KIF15, LONRF1, ZNF602P, CCT6A3P, RPL7, DNA2, TRMT10C, PRTFDC1, CCNT2, GTF3C6, MRPL32, SLC10A7, BEND4, UBE2FP3, POLB, MAP6D1, TAS2R10, RSPH9, CFAP100, ZNF732, NFXL1, RP11-263K4.1, SUMO1
